# L-aspartate N-acetyltransferase activity

Organism: Sus scrofa
Source: Gene Ontology annotations
Aspect: molecular function
Evidence codes: IBA biological aspect of ancestor; IEA electronic annotation

Catalysis of the reaction: L-aspartate + acetyl-CoA = N-acetyl-L-aspartate + CoA + H+.

Genes annotated directly (1):
- ASPNAT (aspartate N-acetyltransferase): enables, IEA; IBA

Identifier: GO:0017188
Synonyms: acetyl-CoA:L-aspartate N-acetyltransferase activity; aspartate N-acetyltransferase activity
Parent terms: is a L-amino-acid N-acetyltransferase activity
